Gene list: H3K27ac_CD8 Memory Primary Cells
Species: Homo sapiens
Database: Harmonizome dataset Roadmap Epigenomics Histone Modification Site Profiles
Set type: histone modification site profile
Association: gene-histone modification site profile associations by modification of histone near gene in cell or tissue
Measurement: histone DNA-binding by ChIP-seq

Genes (2164):
ALKBH3, LOC100132352, ECH1, CD99L2, COMMD9, DKKL1, CLN5, MACROD1, MED6, BRPF1, NEIL2, ADIPOR2, KPTN, NME1, ALKBH6, MOSPD2, GBGT1, CDKL5, LOC100507373, MPI, MC1R, DMAC2L, DVL2, CAT, ATF4,
APPL1, C6orf62, BBLN, FSIP1, ANKZF1, ATP5MJ, LINC00471, N4BP2, CASD1, FAM227B, BRD7, LOC554206, AHCYL2, APOO, DDX49, LOC100507377, KDM4D, ERCC4, ATG4D, PHETA1, CNOT2, MCOLN2, CFAP68, CRYBB1, GCSH,
SELENOI, HIBADH, ATP11A, DNAJC19, C7orf25, DAP, AK9, NTPCR, HNRNPH2, ANKRD31, GOLGA8B, CPVL, CIB2, GGPS1, BLOC1S2, CENPO, DTD2, HDAC5, COQ2, APOC1P1, NPM3, CFAP410, MIR20A, CTSC, HEXA,
AKAP10, MBTPS1, IRF2, MRPS11, MRPS9, DHRS13, CEP72, NSMCE1, LGALS9, ERI2, MCF2L, NGRN, NIBAN2, MRPS26, MED26, DRC9, AP1AR, ACOT8, ATP10D, IL17RE, CNIH1, DHTKD1, EXOC4, CAPN2, COX5B,
KRTAP16-1, AGO2, EIF2S3, CLASP1, HIGD2A, CHIC1, CCDC40, HAVCR2, CTDP1, CFAP298, ANXA2, APOE, MXRA8, ACADS, CIDECP1, EIF2AK2, MRPL13, DAP3, MTX3, EIF4ENIF1, CNNM2, COX6A1, FBXO48, LIG1, KCTD19,
CCDC141, SMIM29, KLHL8, ATAD5, ACVR1, LOH12CR2, NEK3, CD33, ABCD1, CFAP53, LOC100506801, NAGPA, MRPS28, FAM167A, DNAI2, AQR, CLP1, CRYL1, FBXO15, BCAS2, AKIP1, NMNAT1, ODR4, COQ4, HS2ST1,
MIR18A, DUSP16, MIR3649, AGTPBP1, GPAT3, FSAF1, CDK5RAP1, NTMT1, DPP9, NLRC3, CEP295, LTBR, BMPR1A, AHI1-DT, DEGS1, CTTN, EXPH5, NTHL1, QNG1, G2E3, FAM174A, NGDN, FAHD2A, LACC1, ATP6V0A1,
DYNLT3, SACK1G, MIR320A, KANK2, KRT18, APTX, GTF2IRD2, BABAM1, CCNF, KPNA5, ABHD18, ISY1-RAB43, APAF1, FMR1, DARS1, KRAS, CENPS-CORT, KIF14, HDDC3, NDUFA13, BTBD9, NOP16, MICALL2, LMTK3, ANKFY1,
LRRC36, MBD6, CASP12, ATE1, FAM3A, GTPBP2, H2BC17, GPS2, MTCH2, ANAPC2, NCOR1, GFM1, LOC100288846, MIR4426, NICN1, INPP5K, CENPN, EBPL, DUS3L, GNPDA2, BCL2L2-PABPN1, ALDH18A1, LARS2, LOC81691, MIR155,
ANKRD16, WASHC2C, ASB16-AS1, IDI1, CAMSAP2, GPATCH3, KANK3, MED14, ICMT, GOSR1, CARD19, MAGED1, MAP9, EXOC3L4, EIF1AY, COG1, NEDD1, GSTM4, EXO1, LINS1, LANCL1, ANAPC10, RUSF1, LRP6, NTAN1,
MARK2, NBPF3, MRPL52, FAM66B, HEATR5A, LAMB1, ACOT9, ARHGAP4, EXOC3-AS1, MKI67, BRCA1, CCDC32, NDUFB9, CNPY2, GLOD4, MPC1, CFAP61, CEP85L, USF3, NSMCE2, GRN, EIF3D, MRPL54, FHIT, KBTBD7,
RTL6, ATP8B2, MAGEH1, MRPL24, MTERF1, C5orf34, ALDH4A1, HINT3, ERICH6, MIR19B1, HDHD5-AS1, ARMC6, CALY, MRPL45, GNL3L, MTRF1, C8orf82, GRIPAP1, CUL3, ZNF22-AS1, MRPL37, CD37, ARID5B, NIPSNAP1, AP3M1,
ELMOD2, CORO2A, MIR3153, HECTD1, DNAJC27-AS1, DHX30, EPHA4, EIF2B1, FBXL18, ALDH2, COG6, CYB5R4, ABCA5, MTFP1, LOC100130093, GPATCH11, LRP10, HSPB1, NEK9, DMC1, CALML4, JUN, BCKDHB, NES, NUDT3,
COPG1, GGN, ALG12, FAM168B, DONSON, NARS2, SPMIP4, NAA60, FNDC11, ARRDC4, YJU2, METTL1, ABRAXAS1, EBP, NIBAN3, MTBP, INCA1, C5orf63, SLC33A2, BIRC2, SNU13, LATS2, FBXW4, EXOSC5, CENPB,
FOXP1, CREB3L4, ARMCX3, CLDN12, AQP11, NDUFA5, LTC4S, MTOR, MRPL21, IPO13, NDUFB1, GIMAP8, ANKRD18DP, CWC22, CDK5RAP2, NUDT6, MIR4276, EDF1, BBIP1, EIF6, MGAT2, NUDT16, PRMT2IP, DNAH6, FBXO17,
HELZ2, CDKN1C, FBXO8, DOCK4, ABHD17B, FBXO25, WDCP, BATF2, MEF2D, DENND3, GNB1L, FLYWCH2, NECAP1, CSRP1, MTHFSD, AKAP7, IFT27, CDKN2A, MYH7B, COQ8B, NFATC2IP, ATP6V1H, BDNF-AS, CCDC124, MED18,
TSLIG3B, CPSF3, ALKBH4, MIR1306, HSF1, GLIPR1L2, DCXR, CCDC24, ARIH2, NCDN, CASTOR1, NUF2, E2F6, CCT3, DENND11, HEATR1, LIPA, MYSM1, CRACR2B, LAGE3, ACBD6, BAG5, HSPA5, FKBP9, DOCK8-AS1,
ADAR, MIR3667HG, ACVR2B, ACAP1, MGMT, LENG9, LOC643542, DNPEP, ETF1, ARF4, KIAA1191, CCT5, LOC730101, NFIC, METTL18, ESR1, GPS1, ARL16, ERMARD, DFFB, LOC100130987, MIR4707, NPAT, NCAPH2, BOLA3,
CDK4, LOC645513, NENF, EXOC3, CFD, CHFR, CMPK1, CACTIN, DNAJC3, KCTD21, LOC729506, RTL8C, KAT6B, HASPIN, LYAR, ING4, H1-2, CA5B, BTBD6, MED30, MIR1292, CCN1, ENSA, DCTN1, LOC100130451,
MRPS2, NSUN4, MT1E, ARMC1, LRP1, HDLBP, DEDD, CAMKK1, ALG10B, IFI27L2, HMGCR, LY6E-DT, MAP2K1, ARHGAP26, EIF2AK3, ARHGAP31, NKRF, C20orf96, DEMA1, MSL3B, DUSP14, GUSBP5, MOAP1, ECI1, LOC100507194,
MAGEF1, GLMN, ITPKC, POFUT3, B9D1, LIN7C, MIX23, ING5, CSAG1, LIAS, NT5DC3, DGCR6, NOL6, GLRX, GMIP, CRYAB, ILF3, KIF3C, AIFM2, DOLK, SMIM26, IFT25, TMEM268, LLGL2, CEBPZ,
ACADSB, DAGLB, CHST7, GALNT4, DNASE1L1, BCAT2, KCTD18, TEPSIN, CPD, GAS2L1, NAA38, ARL4D, MIR3941, NOP14, CCDC146, COMMD5, ARMCX6, NEDD4, DRG2, CCAR1, ABCB7, LIMK2, IKZF2, FCHSD2, CAPN10,
CLIP1, MVK, MLF1, TIMM29, IMPA2, DCLRE1B, MIA3, NDUFA9, DIPK1A, CAND2, MRPL4, ALYREF, ADO, NATD1, CREBL2, DDX59, C2orf42, IFT43, CA8, MAGOHB, GTF2H3, CDCA5, C2orf76, L3HYPDH, ENOX2,
BMAL1, ARHGAP30, CCDC38, DPY19L2P2, CLK2, ABO, NUFIP1, NPHP1, ANAPC7, C1orf159, ISG20, ARHGEF18, SLC71A3P, AP5M1, DHX35, DUSP10, HEATR6, RMP64, LACTB, ELP2, B3GAT3, DAAM1, CYBA, ERN1, DZIP3,
LOC100294362, ATG2B, EIF4B, C9orf43, AKTIP, MEIS1, CKLF-CMTM1, DDX51, IP6K2, COX20, DORIP1, LINC00426, GLT8D1, ABITRAM, MROH8, FUOM, NDUFAF2, LOC155060, H2BC5, NQO1, ARHGAP11A, BLM, BTF3L4, DPY19L2, MIR641,
GALK2, ATP8B3, GPHRB, EFR3A, EMD, ACO1, CDH24, AIMP2, COMMD4, LPCAT4, CPTP, MAP3K4, GMPPB, KIF18B, ATOSA, GALE, GPATCH2, CCDC134, RTL10, DPP3, NCOR2, DCAF16, EMC3, TMT1A, IMPDH2,
IFIT5, MIR210, CNP, NUCLEOLIN, CRTC1, LOC100134868, ERCC8, CDKL3, ERH, MYO5A, FAM241B, CDKL2, BBS2, DYNLRB1, C11orf65, KBTBD8, NCAPG2, FBXO28, ARMH3, JOSD2, EIF2D, KLHL32, CCDC102B, MLH3, LOC100507217,
GDAP1, CHMP3, CAPZA1, FLOT2, H2BC26, CDKN2B-AS1, APC, NFXL1, CCDC180, MIR4792, CASP6, ENO2, BUB1, LIN9, DBF4B, INPPL1, KCTD9, ANAPC15, NDUFA12, GAPDH, LOC100507564, MIR4519, DYNC2H1, BCAP31, ICOS,
ZNF473CR, CFAP57, C1orf52, LOC100499484, DHX58, C1RL, AFMID, DCAF4, AKIRIN1, KLHL9, NUB1, CKLF, CDK7, MIRLET7BHG, DHFR, FAM229B, IFT74, IL6, CBL, LYZ, KLHDC3, NMRK1, DNAAF19, COG2, DCDC1,
CDIN1, KIAA0319, DIAPH3, CENPA, FKTN, ACTR5, GLCE, METTL2B, NUDT8, MOB3C, DOK1, C12orf75, CENPK, CBR1, COQ7, GCAT, FIZ1, COQ10B, NPC1, NEDD9, AXDND1, HBD, IFIH1, IFT172, FASN,
IFIT3, BRIP1, GAB1, DPM1, LINC02913, CDC23, KCTD6, DNAJC17, ATXN1L, MIS18BP1, DNAH7, HTT, GPR155, BOP1, BOLA3-DT, NSFL1C, KLHL22, CIT, DNAAF3, NCKIPSD, ABHD6, DTX3, IKZF3, FAM86C1P, FBXL17,
H2AC20, CETN3, FAM86C2P, CFLAR-AS1, NT5C3B, CEP290, MRPS35, INPP5A, FLCN, ABHD15, EHHADH, C2orf69, MLF2, MRPS18C, GSN, KIFBP, AVEN, MYD88, GTPBP10, ANKRD49, DAPP1, ANKEF1, KCTD20, NMUR1, FOXN3,
HSP90AA1, NFKBIZ, NKAPD1, AMDHD1, PRDM10-DT, FIG4, NEK10, LUZP1, HPRT1, HGS, FRMD6-AS1, LOC100270804, NDUFAF8, CCDC18, MIRLET7I, CINP, BST2, ATP6AP2, NADSYN1, NFS1, CDC25A, JMJD6, APMAP, BRD10, FAAP24,
EHD2, MLYCD, AREL1, CFAP126, CMTM4, POGLUT3, FAM32A, KLHL36, ITPRIPL1, CDC37L1, CBLL1, INO80, NOL10, CWC15, ALG14, MAP3K3, INPP5J, PALS1, KDM2A, EIF2A, MCM3AP-AS1, RIDA, FAM50A, HMGN5, EFCAB13,
MRPL46, CASC3, AXIN2, EXTL2, GOLGA8A, ALDH5A1, BTN2A3P, HIRIP3, ANKRD9, INTS4, VPS50, METTL2A, ARIH1, CEP70, DNAJC18, MSH6, CHD8, LPIN3, NOL12, PEX39, CALR3, HACD4, NCEH1, EPN1, ENPP4,
ADI1, ABCA3, BBS5, ARMC3, CFAP43, DLEC1, ATG9A, DNAJC27, GPA33, DTWD1, EP400, RPP38-DT, MCM3AP, METTL17, LY6E, CHIC2, ASB8, IMPA1, CCDC163, CSNK1G1, PRXL2A, EID1, CTNNA1, MIRLET7A1, CEP43,
LRRC28, HSPBAP1, LIMK1, DHRS7, ARFIP1, HENMT1, KLHL42, MRPL15, DIAPH2, ACY3, NDUFS4, NEURL4, ACOT4, KTI12, EEFSEC, KCMF1, CENPH, LINC00200, H2BC10, BRD3OS, ITSN1, FAM47E, CEP350, MON1A, NANP,
SHFL, CYB5R1, METTL25, CLYBL, CFAP418, COIL, JAKMIP2, NME9, BRMS1L, MED11, CTH, LRRFIP2, CERS5, ADAT2, ITGB1BP1, CREM, ATIC, CNPY4, CHMP1A, AUP1, LOC652276, MOSMO, ALG1, FRAT1, BRD8,
HERC6, CEP104, DLAT, ADCY3, ARHGAP5, ASAH2B, CEP162, C18ORF21, AK8, LOC728392, AQP3, FAM120B, MAIP1, NCAPD2, C3orf62, IDH3G, JAK2, DHX38, EWSR1, CANT1, DNAAF8, HSD17B10, LGALS12, DICER1, MIR210HG,
TLCD3A, B4GALT2, ATP6AP1, LINC00265, NCBP3, GPD1L, CEP126, MORN2, NEU1, CDC40, GXYLT2, NDUFA3, DYNLL1, CYCS, DBI, IARS2, NEDD4L, D2HGDH, H6PD, NFYA, NR2C2, ERCC6, C1orf53, MIS12, EPHB6,
CACFD1, CSTPP1, CCDC171, EIF4E2, HINT2, MRPL45P2, ACSF2, LIN52, MIR1282, GBE1, FAM76A, ESPL1, LRRC23, CEP131, RNF32-DT, CNEP1R1, EIF2AK4, DPF3, NELFB, MYORG, KDELR1, MIR3661, CHST3, FBXW5, ELP1,
AJUBA, MAP2K5, ASCC2, BCORP1, IGBP1, CCRL2, MDK, CASP3, MIR4767, MCRS1, NADK2, FANCD2, EVI5L, DELE1, NUDT22, COX7A2, DNAAF11, ALKBH1, ELP4, MDH2, MIB2, FKBP15, ATP5F1A, MPV17L2, HINFP,
ITGB3BP, GART, ABAT, NCOA5, HERC5, MTX1, LOC100507462, MARCHF6, ITPKA, GFER, ATPSCKMT, HMGCL, COQ3, AFTPH, COXFA4, IPPK, MYO6, MRNIP, ING3, ESYT1, LRRC58, ABCB9, MAN2C1, CDC20B, ADAMTSL5,
CARS1, NT5C3A, JMJD7, FBXL6, EEF1AKMT3, CA5BP1, GYS1, APPBP2, MPND, CWF19L2, EXOSC7, CFAP36, DMAP1, FGD3, FAM216A, MAP10, C4orf46, MRPL42, BTK, FARSB, IGHMBP2, CHSY1, AKAP13, FAHD1, MS4A1,
LOC100289361, NPRL2, ATP13A2, DESI1, EHMT1, ARAP3, CDK16, ADPRH, MRTFB, FAM185A, DLEU2, EPG5, ARRDC2, CHMP6, ALAS1, MRE11, CANX, C11orf91, CENPS, GLIPR2, NUP107, APH1B, PABIR1, MCM10, AMER1,
ACAT1, MRPL20, KATNB1, MLC1, MRPL3, IKZF4, WASHC5, GATA5, NFRKB, CGGBP1, MVB12A, NACC1, CYB5D1, EPHX2, ERICH1, MINPP1, DNAL1, HNRNPUL2, NHSL3, FBXO45, NDUFAF6, HARS2, IFT20, CROT, MAPKBP1,
MPHOSPH10, CBY1, ADAMTS6, LETM1, FAM234B, NDUFA8, NUDCD3, ANKRD36, FANCE, MRM2, ATG3, IL1RAP, MAK16, AHI1, CTU1, ALOX15P1, HDAC1, ABCD4, LMBR1, GYG1, CDIPT, MRPL36, GANC, GOLGA5, ADAM22,
FEM1A, GIT1, MTMR8, NDUFA11, ENPP5, H2BC21, MIR145, NDUFAF1, DAPK2, CDC123, ADSS1, MRPL55, MRPL38, EXO5, ARID3B, ARMC2, FBF1, HS1BP3, NEURL2, ART5, DNAJC30, LLGL1, KLF7, ARMC9, MAPKAPK5,
DNAJC25-GNG10, EFCAB7, CCDC117, EXOC5, IFT81, DMXL1, MTA1, BBS1, ENGASE, GPR160, TSLIG3C, SHTN1, CIRSR, ATXN7L2, IDH3B, LOC391322, CRABP2, CGN, CEP83, ENTPD7, CCDC6, ARMCX5, CRYBB2P1, MANBAL, MYO18B,
CABLES2, MRI1, MED22, GPALPP1, ALG3, EMC7, ABCA2, FH, TMEM267, LOC100268168, ISY1, FAM89A, VCF1, BTN3A3, CNPPD1, NUP133, INTS10, DRAM1, FANCB, LYN, FAM171A2, CLIC2, HECTD4, MDM2, FXR2,
HSD17B7, ICA1L, DCTN5, ME1, MBTPS2, FBXO6, MCPH1, MCM8, AGBL5, GEMIN2, ECE1, ACO2, LINC01465, DEAF1, ARB2BP, COPE, FAM86DP, BCL2L12, CBX8, SPOUT1, MIR574, HJV, ESD, ECHDC1, MTAP,
EMID1, HFM1, CCT6B, FRS3, HPS1, KIF20A, HTR7P1, MIR4740, COPB1, ARHGAP10, GATAD1, HYPK, DENND5A, NAGA, C11orf68, EIF4EBP1, NDUFB7, DLST, GCA, GRAMD1A, MITF, ARL2, NR2C1, MIR1281, CCNB2,
ETV5, CCDC28A, KDM7A, ESRRA, DLG5, FOXL2, CD248, LOC100128398, DHODH, ATAD2B, SPRING1, SPEN-AS1, LNP1, DTX3L, MIF4GD, LOC100129917, AP1G1, BLOC1S6, GPATCH2L, COMMD1, BPHL, DHX57, LOC100506023, HCG4, COQ9,
KIZ, KDM6B, MBD5, COMMD2, GPKOW, COA8, HEBP1, HERC3, MIR4651, NR2F2, CEP63, DERA, MYLIP, NDUFAB1, FBXL20, LOC100505666, FAM86EP, LOC647323, ITPR3, NOCT, SLIRP-OT1, ITPR1, AP1S2, ESAM, DDX50,
EVI5, CFAP92, IRGQ, DNAJC28, LRRC40, LTB4R, MRPL27, CXorf58, MRPL11, DNAI7, MTFR1L, BZW2, AFAP1-AS1, C2orf15, COQ10A, MIR92A1, FTSJ3, NFKBIB, ATG16L2, KIF13B, ADPRM, DRC8, C3orf38, CRELD2, LOC154761,
ADCK5, ARRDC1-AS1, NBAS, C1orf50, AMOTL1, MUM1, ATAD3A, AKR7A2, IKZF5, EEPD1, MAGEA12, NOC2L, DNTTIP1, MAU2, IFIT2, NR3C1, DUS2, MIR4706, CHST14, BEND6, CASK, DRC4, NSDHL, HAGH, CTSO,
ERCC6L2-AS1, KLHL25, NDUFAF4, ABHD1, HBS1L, FBXO21, HPD, CEP76, CENPQ, HAUS8, MIGA1, CTNS, IQCN, ANKRD36B, ACP2, EP400P1, FAM161B, MIR3178, CIP2A, ATXN1, NOP10, ABCG1, AMOT, LSS, ICAM1,
KNSTRN, NDUFS5, APOBEC3C, ERAL1, AFG1L, MTNAP1, LHPP, HDHD2, ADAM9, CENPM, AMIGO1, DMWD, NDRG2, BBS7, ARMCX5-GPRASP2, ARL2-SNX15, GZMM, CDON, ATR, JMJD4, MYO1D, DCTN3, NBR1, AACS, MZT2B,
C8G, MSANTD4, ANKLE2, EID3, COPS9, AP1B1, LOC100379224, NMT2, MRPL23-AS1, CIAPIN1, LOC100288842, MYPOP, GEN1, NAP1L5, MTURN, ICAM3, PSMA3-AS1, DTYMK, ADARB1, CHMP4C, GTF2F2, HOOK1, COPS2, EMC6, GARRE1,
KIAA0513, GSTA4, CCNC, METAP1D, CERS4, KRCC1, CSNK2A1, GEMIN6, DCP1B, ARHGAP12, LOC645434, MYH10, CCDC93, GAN, ACER2, BORCS5, JMJD7-PLA2G4B, AP3S2, EFTUD2, CCDC122, GDA, JAGN1, NAP1L2, BUD13, C12orf43,
MOB4, GALNT3, HILPDA, BLOC1S5, DEPDC7, FAAH2, LOC646762, CLUL1, EPB41, LOC100288069, KLC1, LOC100287042, MAP3K9, DNAJC8, ATP9B, GNPTG, DLG1, FAM86HP, JADE2, LOC344967, MIR4322, MPST, ARHGDIA, HABP4, DEDD2,
MUS81, MPDU1, MEF2A, DTNBP1, EGR1, MARCHF7, CMSS1, PGGHG, LOC100133091, FAM161A, IDE, MAP1LC3B2, CHCHD10, DIMT1, MTIF2, FMO4, NFIL3, COX4I1, ALG8, DPH7, NME6, CHTF18, DAPK3, ASPSCR1, CENPW,
EMC4, GTF2A1, SIRAL1, DBT, IFT140, DNAJC21, HNRNPA1L2, LMLN, IDH3A, HAX1, FANCL, MYCBPAP, CHCHD4, BRCA2, AIRIM, FNBP1L, GMDS, KEL, MTMR9, EED, ABHD11, DNAAF9, FRG1BP, MVD, GFOD2,
L3MBTL2, FGF9, ESS2, LIPT2, MYO9A, IQCB1, IFT57, C21orf91, APOOL, KIF4A, DEPDC5, CACTIN-AS1, GMFB, DNAJC24, GALNT10, ATG4B, KIAA1328, COG8, LOC285074, ICE1, CCT2, ASF1B, INHA, MYO9B, CEP112,
FANCC, NOL11, CETN2, HMGN2, IL17RC, HARS1, HAUS5, ATF1, FAM114A2, LOC100630923, DPY19L3, VIRMA, SACK1A, LOC100287944, PRXL2C, VMA22, CPQ, NHEJ1, NUDT19, EMG1, MIR4664, MBOAT1, CYB5B, DCBLD2, IRAK1BP1,
SAMTOR, CLSTN3, IFT22, FBXO33, DCPH1, DEPDC4, LRRC57, NUBPL, KLHDC9, KIF27, HYCC1, COPB2, LOC100506469, DSCC1, MARCKSL1, HCFC2, C12orf60, MAP3K10, AHSA1, NBR2, ENTPD3-AS1, GTF2F1, ITPR2, MMUT, CCDC92,
NR4A3, H2BC18, ARL6, DENR, FCF1, EOGT, CAPNS1, AFG3L1P, ELMOD3, LOC440434, SLC71A2, DERL3, MIR4741, ERLIN1, DLGAP5, APEX2, GPX7, BEX2, C1orf220, KRABD4, ACLY, GXYLT1, FEN1, HNRNPA3, GMCL1,
FIGNL1, CEP250, CARF, AVPI1, MED24, NUDT15, CHERP, MECR, ANO10, MOSPD1, CCDC150, AK7, HAT1, KLRA1P, HEXA-AS1, CEP19, FBXW2, NCK1, BRF2, HELQ, LDAH, FSD1L, CNIH4, DOK4, DNAJC25,
FANCM, ALDH3A2, EFCAB6, HAUS2, DHRS7B, LOC283922, GNAO1, CD200R1, FZD4, LYPLA2, MBNL3, LPGAT1, MIR155HG, FLJ30679, EIF1AX, LOC100507250, JKAMP, GALK1, DDOST, CTNNAL1, KIF1B, DZANK1, MCOLN1, LMBRD2, HDIP1,
AKT1S1, RIGI, MTMR12, EXOG, GLE1, LOC100131691, IPMK, IP6K1, BTN2A1, FOXA3, FBXO3, FAM201A, ABTB1, DDX11L2, SANBR, NOLC1, MFSD6, ACSF3, NCOA4, NFYB, MREG, NIPAL3, ADAMTS3, ARB2A, ILF2,
AMMECR1L, FDXR, BCS1L, LOC100129361, ACP1, BATF3, CMTM6, MGST3, RTL8A, H2BC9, GNPNAT1, ELP6, NOC3L, H3C11, MTG2, CEP192, MCEE, MED29, CAMK2N1, DHX29, LOC648987, LRWD1, RACK1, IFIT1, HSPA13,
FANCF, MMAB, LYSMD1, FLJ36777, IL6ST, GSTT1, DPYD, FBXO4, CISD2, MCU, FGGY, CCNB1, MAP4, ADAM15, IFT52, MFGE8, MEAF6, LRIG2, NRF1, GADD45G, BCL2L2, HBG1, ANKS3, CYP4V2, AAK1,
DISC1, HIBCH, LINC00240, JHY, LRR1, DIS3, COMMD10, ARFIP2, C17orf107, CLPTM1L, GNPAT, ANXA2R, ATF6, MSANTD2, HADH, HELLS, FAM156A, BRD9, CIAO1, LOC441242, GBF1, ARHGAP27, NFU1, CCNG1, MTMR10,
ANXA5, FMC1, CWC27, GPT2, ZFTA, NME1-NME2, FDXACB1, ALS2, ATOSB, MAPKAP1, CSTF2, AGBL2, MTTP, BMS1P4, EP300, MIR9-1, GTF3C5, DNAJB5, FAM91A1, NOC4L, GTF2E1, ALAD, DCTN4, MMS22L, FAN1,
CLCN5, KDM5D, IL18RAP, DIS3L2, CIDEB, ASB7, E2F5, MIS18A, ARSB, HCG11, FAAP100, NIFK, CGRRF1, IMMP1L, HLA-L, NUP43, CDK5R1, ERG28, CIPC, C19orf44, ACSM3, DUSP18, GSAP, FDX1, CDK20,
ANAPC11, HSD17B7P2, MTMR6, INTS15, FMO5, ARMC8, MMP15, ECE2, MAD2L1BP, KLHL2, IQSEC1, ERBB3, KCNC4, DUSP3, METAP2, GEMIN4, EXOC1, ACTR10, HSBP1L1, DISP1, CCDC82, DENND1B, BRI3, CLTB, DHRS11,
HEBP2, LMTK2, DUSP4, ATP5F1C, ACYP2, EIF3G, EDC3, DMAC2, KIAA0753, DDX55, NCR1, NOTCH2NLA, MAN2B2, APPL2, CRLS1, KIAA0586, MIR4754, BICDL1, FOXN2, JRKL, FCSK, ERGIC3, ANKH, ATRN, ATP7B,
GINS3, C19orf47, CFAP20DC, DIS3L, MRM1, C19orf25, KIAA0319L, FOSL2, EME1, CD99P1, NAT9, DEPTOR, AASS, CD59, ACBD4, DTWD2, ACAD9, ANKRD46, EIF2B5, BLTP2, DUSP22, GALNT2, CENPBD1P, DDX31, GSTCD,
EEF2KMT, GTF3C4, LOC100289561, EEA1, MRPL9, MIR1248, BLOC1S5-TXNDC5, COX10, MALT1, MAVS, HOMER1, LAMB2, GPX4, NSUN5, RIMOC1, MCF2L2, EPS15L1, IVD, MRPL28, LOC100288181, MIR4766, PUDP, LOC648691, FARS2, LOC728024,
CCDC144BP, ARL1, FBH1, CDV3, CWC25, CMTR1, CYB5A, MYDGF, B3GALNT2, LMAN2L, NDUFS1, MIR19A, RIOX1, NDUFS7, DNAH3, ACP6, ALMS1, MCRIP1, C17orf58, FBXO22, INAFM1, EMSY, CHRNE, PRECSIT, KIF1C,
ENKD1, FAF2, CEP41, DNAJC13, MORN5, KCTD13, DTNB, IFT88, MBOAT7, NIPSNAP3A, CACNB3, CHST2, TOP6BL, AP4B1, MYL6B, FTO, DPY19L4, ENTPD4, CPSF2, MPPE1, EIF3F, GRWD1, LSM10, COPS7A, ENPP2,
HEATR5B, CCDC121, NNT, MEGF8, MAGOH, CHCHD7, GRK4, ARAP1, DNAJB1, NEIL3, KGD4, CIAO3, MICOS10, MCCC2, NDUFB2, EXOSC1, GDAP2, CCT7, C3AR1, DDX18, MIR3202-2, AAR2, ENDOV, FERMT3, MTMR2,
MAP2K4, MRPS27, CRYZ, FAM66C, CCZ1B, KATNAL1, GSTZ1, HTT-AS, LOC339803, MIR4453HG, RBIS, MKKS, HPGD, VPS35L, COA1, HTATIP2, HOOK3, HEMK2, BSCL2, CSAD, NEK4, AGPAT4, FGF14-IT1, HDHD3, FUT4,
LAMTOR4, LRG1, DNAJC10, MYLK-AS1, MTSS2, NDUFAF7, KCNQ5, MSTO1, GSS, CYP2U1, ATM, HNRNPUL2-BSCL2, ESR2, LOC100507346, CEP89, IMPACT, GTF2B, ANKRA2, KIAA1586, DHPS, DDX60, HIGD1A, CHAMP1, LOC100506368, FAM217B,
HECTD2, MT1F, SLC67A2, DBIL5P, MTRF1L, LYSMD3, E2F7, MPP2, LCA5, ME2, CPNE8, LPAR2, NDUFB11, GALNS, BOD1L1, CHAF1B, ARSA, LOC220729, NCKAP5L, CMPK2, ACBD5, ALDH6A1, SAXO6, MYBL2, HERC1,
PRORP, TEDC2, CPSF7, ETNK2, DPY30, ELAC2, EPC2, FXYD2, ALG10, CHCHD2, FOS, ADK, LTA4H, C10orf71, KLHL6, CYC1, ANKRD45, CYB5R5, NUDT5, MICOS10-NBL1, EMC8, COMMD6, MIR4482, DYM, NCOA7,
CD8A, AP3B1, CLCC1, GRPEL1, BACC1, HYKK, MAPK9, HAR1B, GNS, COX14, COX16, BYSL, ARFGAP2, FADS3
